Organism: Homo sapiens
Source: Harmonizome dataset HuGE Navigator Gene-Phenotype Associations
Set type: phenotype
Association: gene-phenotype associations by automated GWAS curation
Measurement: genetic association by text-mining

Genes (83):
DCLK1, PIK3CA, SIGLEC1, XRCC1, DCTD, SULT1A1, KRAS, FANCC, BACH1, ATR, ARID1A, OGT, CDA, MDM2, SF3B1, SLC28A3, BRCA1, APEX1, NAT2, ZC3H7A, RECQL, CTLA4, ARNT, XRCC3, ERCC2,
SLC28A2, ARID2, TYMS, RNF43, KCNH2, PRKAR1A, GCK, ABO, SLC29A1, GNAS, CHEK1, SMAD4, SLC16A4, CHRNA3, SSTR5, GPI, MTHFR, CDKN2A, BICD1, EPC1, ATM, SLC28A1, MAGEA6, NRAS, IDO2,
TP73, HIF1A, PTEN, NALCN, OGG1, GFPT1, POLB, HYKK, TP53, BRCA2, RAD54L, MTRR, ADRB1, CYP1A2, NAT1, ERBB2, CHEK2, DEFB104A, TAFA5, NOP14, MAP2K4, KMT2C, RRM1, TGFBR2, HK2,
CYP17A1, XRCC2, DCK, CD86, BRAF, AKT1, ZIM2, CCKBR

Gene set: Carcinoma, Pancreatic Ductal
